Disease: intellectual developmental disorder with hypotonia, impaired speech, and dysmorphic facies
Species: Drosophila melanogaster
Database: Alliance of Genome Resources disease annotations
Description: An autosomal dominant intellectual developmental disorder that is characterized by global developmental delay with impaired intellectual development and poor or absent speech, hypotonia, ophthalmologic abnormalities, and nonspecific dysmorphic features, and that has material basis in heterozygous mutation in the TNPO2 gene on chromosome 19p13.
Identifier: DOID:0081262
Synonyms: IDDHISD; TNPO2-related condition
Parent terms: is a autosomal dominant intellectual developmental disorder; is a Facies; is a Language Development Disorders; is a Muscle Hypotonia
Evidence codes: IEA electronic annotation

Associated genes (1):
- Tnpo (Transportin): implicated, CEC (TI{CRIMIC.TG4.2}Tnpo<CR92235-TG4.2>) PMID:34314705; CEC (P{TRiP.HMJ23009}unspecified) PMID:34314705; CEA (P{TRiP.HMJ23009}unspecified) PMID:34314705; 5 more | implicated via orthology, IEA based on TNPO2 (Hsa)
